# transmembrane receptor protein tyrosine kinase activity (GO:0004714)

Organism: Drosophila melanogaster
Source: FlyEnrichr library GO Molecular Function 2018
Set type: genes annotated to a Gene Ontology molecular function

Genes (21):
Drl-2, otk, Ret, Nrk, Cad96Ca, CG10702, Ror, btl, htl, CG3277, Tie, dnt, Egfr, Pvr, drl, Eph, tor, InR, Ddr, Alk, sev
